Phenotype: Abnormal gallbladder morphology
Species: Homo sapiens
Database: Human Phenotype Ontology gene annotations
Description: A structural anomaly of the gallbladder.
Identifier: HP:0012437
Synonyms: Abnormal gallbladder structure; Abnormal shape of gallbladder
Parent terms: is a Abnormality of the gallbladder
Child terms with annotated genes: Cholelithiasis (89); Aplasia/Hypoplasia of the gallbladder (7); Septate gallbladder (2); Neoplasm of the gallbladder (7)

Genes with this phenotype in their diseases (1):
- MED12 (mediator complex subunit 12): Hardikar syndrome (ORPHA:1415, frequent)

Further genes annotated to more specific terms (101):
- SCNN1A (sodium channel epithelial 1 subunit alpha)
- GCGR (glucagon receptor)
- KCNN4 (potassium calcium-activated channel subfamily N member 4)
- ITPR1 (inositol 1,4,5-trisphosphate receptor type 1)
- SPTA1 (spectrin alpha, erythrocytic 1)
- FOXF1 (forkhead box F1)
- SEC23B (SEC23 homolog B, COPII component)
- AIRE (autoimmune regulator)
- EIF4H (eukaryotic translation initiation factor 4H)
- ABCB11 (ATP binding cassette subfamily B member 11)
- GPR101 (G protein-coupled receptor 101)
- SMPD1 (sphingomyelin phosphodiesterase 1)
- ARSA (arylsulfatase A)
- TCF4 (transcription factor 4)
- UQCRFS1 (ubiquinol-cytochrome c reductase, Rieske iron-sulfur polypeptide 1)
- TBL2 (transducin beta like 2)
- PEX19 (peroxisomal biogenesis factor 19)
- HOXA13 (homeobox A13)
- MED25 (mediator complex subunit 25)
- HGD (homogentisate 1,2-dioxygenase)
- DMPK (DM1 protein kinase)
- TBX1 (T-box transcription factor 1)
- ASXL1 (ASXL transcriptional regulator 1)
- SEC24C (SEC24 homolog C, COPII component)
- METTL27 (methyltransferase like 27)
- HK1 (hexokinase 1)
- SPTB (spectrin beta, erythrocytic)
- GBA1 (glucosylceramidase beta 1)
- ABCG8 (ATP binding cassette subfamily G member 8)
- ALAS2 (5'-aminolevulinate synthase 2)
- BAZ1B (bromodomain adjacent to zinc finger domain 1B)
- ABCB4 (ATP binding cassette subfamily B member 4)
- ATP8B1 (ATPase phospholipid transporting 8B1)
- FECH (ferrochelatase)
- JMJD1C (jumonji domain containing 1C)
- GPR35 (G protein-coupled receptor 35)
- MST1 (macrophage stimulating 1)
- ARVCF (ARVCF delta catenin family member)
- CC2D2A (coiled-coil and C2 domain containing 2A)
- VPS37D (VPS37D subunit of ESCRT-I)
- RFC2 (replication factor C subunit 2)
- CYP27A1 (cytochrome P450 family 27 subfamily A member 1)
- GPI (glucose-6-phosphate isomerase)
- KLF1 (KLF transcription factor 1)
- PSAP (prosaposin)
- GYPC (glycophorin C (Gerbich blood group))
- SON (SON DNA and RNA binding protein)
- SCARB2 (scavenger receptor class B member 2)
- GTF2IRD2 (GTF2I repeat domain containing 2)
- AMACR (alpha-methylacyl-CoA racemase)
- EPB42 (erythrocyte membrane protein band 4.2)
- STX1A (syntaxin 1A)
- GATA6 (GATA binding protein 6)
- MRPL39 (mitochondrial ribosomal protein L39)
- UFD1 (ubiquitin recognition factor in ER associated degradation 1)
- SEMA4D (semaphorin 4D)
- GTF2I (general transcription factor IIi)
- AIP (AHR interacting HSP90 co-chaperone)
- APC (APC regulator of Wnt signaling pathway)
- NCF1 (neutrophil cytosolic factor 1)
- FKBP6 (FKBP prolyl isomerase family member 6 (inactive))
- GP1BB (glycoprotein Ib platelet subunit beta)
- INTU (inturned planar cell polarity protein)
- MPV17 (mitochondrial inner membrane protein MPV17)
- KDM5C (lysine demethylase 5C)
- COMT (catechol-O-methyltransferase)
- BUD23 (BUD23 rRNA methyltransferase and ribosome maturation factor)
- RREB1 (ras responsive element binding protein 1)
- HIRA (histone cell cycle regulator)
- LIMK1 (LIM domain kinase 1)
- PIEZO1 (piezo type mechanosensitive ion channel component 1 (Er blood group))
- BLVRA (biliverdin reductase A)
- SCNN1G (sodium channel epithelial 1 subunit gamma)
- SLC4A1 (solute carrier family 4 member 1 (Diego blood group))
- EPB41 (erythrocyte membrane protein band 4.1)
- PFKM (phosphofructokinase, muscle)
- UROS (uroporphyrinogen III synthase)
- ALDOA (aldolase, fructose-bisphosphate A)
- VPS4A (vacuolar protein sorting 4 homolog A)
- B3GLCT (beta 3-glucosyltransferase)
- GTF2IRD1 (GTF2I repeat domain containing 1)
- TMEM270 (transmembrane protein 270)
- PAN2 (poly(A) specific ribonuclease subunit PAN2)
- NEUROG3 (neurogenin 3)
- RFX6 (regulatory factor X6)
- ELN (elastin)
- GNE (glucosamine (UDP-N-acetyl)-2-epimerase/N-acetylmannosamine kinase)
- SCNN1B (sodium channel epithelial 1 subunit beta)
- TPI1 (triosephosphate isomerase 1)
- DNAJC30 (DnaJ heat shock protein family (Hsp40) member C30)
- CLIP2 (CAP-Gly domain containing linker protein 2)
- PKLR (pyruvate kinase L/R)
- WDR83OS (WD repeat domain 83 opposite strand)
- TFE3 (transcription factor binding to IGHM enhancer 3)
- SC5D (sterol-C5-desaturase)
- HBB (hemoglobin subunit beta)
- CYP7A1 (cytochrome P450 family 7 subfamily A member 1)
- CCDC47 (coiled-coil domain containing 47)
- ANK1 (ankyrin 1)
- CNOT1 (CCR4-NOT transcription complex subunit 1)
- PKHD1 (PKHD1 ciliary IPT domain containing fibrocystin/polyductin)
